Organism: Homo sapiens
Source: Enrichr library DepMap WG CRISPR Screens Broad CellLines 2019
Set type: genes whose CRISPR knockout reduces the fitness of a cancer cell line
Resource: https://depmap.org/

Genes (383):
AAAS, AAK1, ABCB10, ABHD15, ABHD17A, ACLY, ACOT12, ACTR3, ADNP, ADPRS, ADSS2, AGO1, AHCYL1, AKT2, ALX3, ANKRD11, ANKRD17, ANKRD31, ANKRD54, APC, ARHGAP23, ARMC5, ARMC6, ARVCF, ASH2L,
ATF6B, ATIC, ATP1B3, ATP5F1A, ATP5MG, ATP5PB, ATP5PF, ATP6V0A1, ATP6V0D1, BAK1, BCCIP, BCL6, BET1, BIRC2, BIRC6, BLCAP, BOLA2, BPNT1, BRAT1, BRD8, BRMS1, BRPF1, BTAF1, BTBD8, C18orf32,
C19orf25, C1QTNF1, C3orf38, C4A, C6orf15, CACNA1G, CAMLG, CANT1, CAPRIN1, CASC3, CASZ1, CCDC107, CCNC, CCNF, CCP110, CCS, CD2BP2, CDC42SE1, CDCA3, CDK13, CDK4, CEP68, CEPT1, CFB, CHLSN,
CHRND, CHTOP, CLCC1, CLK2, CMIP, CNP, COG7, COIL, COMMD8, COX10, COXFA4, CSDE1, CTNNA2, CTU1, DDX28, DDX39B, DHRS4, DHX38, DMKN, DNAAF5, DNM1, DNMT1, DPF2, DPY30, E2F3,
EED, EEF1E1, EIF4E2, ELMO2, ELOA, ELOVL1, ELP4, EMP2, EP300, ERBB2, ESCO2, ESR1, FAM219A, FBXW11, FCGR1BP, FDFT1, FECH, FIS1, FLOT1, FOSL2, FOXA1, FOXK1, FOXL2, FOXM1, FPGS,
FSAF1, GAS2L2, GATA3, GFPT1, GGT1, GIGYF2, GLRX3, GNG13, GNG3, GPAT2, GPATCH1, GPR61, GRHL2, GTF3C3, GTSE1, H1-4, H2AC18, H2BC10, H2BC15, H2BC18, H2BC3, H4C3, HAP1, HERC2, HEXIM1,
HNRNPA2B1, HNRNPF, HNRNPUL2, HSD3B1, HSD3B7, HSP90AB1, IGSF3, IMPDH1, INO80B, INTS12, ITGAV, ITGB5, KAT6B, KCNA10, KCTD10, KIF20A, KIF22, KMT2D, KNTC1, KPNA2, KRT25, KRTAP10-9, KRTAP4-7, LAMTOR1, LAP3,
LARP1, LCE1E, LDB1, LENG1, LGALS3BP, LIAS, LIG3, LIMS1, LIN54, LST1, LTBP3, LYSMD1, MAEA, MAPK14, MAPKAP1, MCRS1, MEAF6, MED15, MED23, MED25, MIMS1, MINDY1, MOGS, MOK, MPHOSPH6,
MRPL23, MRPL24, MRPL37, MRPL44, MRPL46, MRPL51, MRPS30, MSL1, MT2A, MTERF4, MTG1, MUS81, MYO18A, MYO1D, NAGLU, NAMPT, NCOA4, NCOA5, NCOR2, NDUFAF7, NDUFB9, NDUFC2, NDUFS3, NDUFS8, NDUFV2,
NF2, NFYA, NIPBL, NOA1, NPAS4, NPIPA5, NPIPB5, NSD1, NSMCE4A, NSUN4, OGDH, OR2A4, OR4N2, OR4Q3, ORMDL3, OSBP, OST4, P3H4, PACS1, PAGR1, PAICS, PAPOLA, PCDHA4, PCGF3, PDE6B,
PDGFRA, PDK2, PEX6, PFAS, PFDN4, PIGO, PIK3CA, PIK3R2, PITRM1, PITX1, PLAC9, POLR2M, PPME1, PPP1R14A, PPP1R14B, PPP1R1B, PPP6R3, PRAMEF17, PRAMEF5, PREP, PSAT1, PSG8, PTAR1, PXN, QRICH1,
RAB1B, RANBP1, RARRES2, RBFA, RBM15, RBM33, RBM4, RBX1, RDM1, REC8, REXO2, RMND5A, RNF103, RNF39, RPIA, RPL26L1, RRAGA, RRAGC, RSAD1, RTN4IP1, SAMD4B, SAP130, SCNM1, SCYL1, SDF2L1,
SDHAF1, SEMA3F, SEPHS1, SFR1, SIVA1, SLC20A1, SLC22A17, SLC25A28, SLC29A2, SLC2A1, SLC30A9, SLC39A10, SLC4A5, SLC4A7, SLX1A, SMG8, SNRPA, SNRPB2, SNX32, SP2, SPAG9, SPATA13, SPDEF, SPDYE1, SPMAP2L,
SPNS2, SRD5A3, SREK1, SRSF5, SULT1A4, SYPL2, TBC1D16, TBL1XR1, TBX3, TEFM, TEKT2, TFAP2C, TIGD1, TM2D2, TMCO6, TMEM235, TMEM240, TP53I13, TRAF2, TRIP12, TRNAU1AP, TRPS1, TSC22D2, TVP23C, UBE2C,
UCN, UMPS, USE1, USP17L5, USP6, UTP6, UXS1, VOPP1, VPS4B, WBP1L, WBP4, WDR48, WDR54, WDR59, WDR83OS, WDTC1, XKR7, XRCC1, YPEL1, ZBTB12, ZBTB7A, ZC3H11A, ZC3HC1, ZFP57, ZFR,
ZMIZ1, ZNF511, ZNF629, ZNF638, ZNF688, ZNF696, ZNF771, ZRANB1

Gene list: EFM-19
